Organism: Arabidopsis thaliana
Source: Gene Ontology annotations
Aspect: cellular component
Evidence codes: IBA biological aspect of ancestor; IEA electronic annotation; IPI physical interaction

Genes annotated directly (5):
- WHY3 (ssDNA-binding transcriptional regulator): part of, IPI PMID:24192350; IBA; IEA
- BARD1 (breast cancer associated RING 1): part of, IBA
- ATWHY2 (WHIRLY 2): part of, IPI PMID:24192350; IBA; IEA
- WHY1 (ssDNA-binding transcriptional regulator): part of, IPI PMID:24192350; IBA; IEA
- BRCA1 (breast cancer susceptibility1): part of, IBA

Further genes annotated to more specific terms (2):
- ATLIG4 (DNA ligase IV)
- XRCC4 (DNA ligase IV-binding protein)

GO term: DNA repair complex
A protein complex involved in DNA repair processes including direct reversal, base excision repair, nucleotide excision repair, photoreactivation, bypass, double-strand break repair pathway, and mismatch repair pathway.
Identifier: GO:1990391
Synonyms: DNA damage repair complex
Parent terms: is a catalytic complex
Child terms with annotated genes: nonhomologous end joining complex (2)
